GO term: replication fork reversal
Species: Schizosaccharomyces pombe
Database: Gene Ontology annotations
Description: Replication fork processing that involves the unwinding of blocked forks to form four-stranded structures resembling Holliday junctions, which are subsequently resolved.
Identifier: GO:0071932
Parent terms: is a replication fork processing
Aspect: biological process
Evidence codes: IBA biological aspect of ancestor; IMP mutant phenotype; ISS sequence or structural similarity

Genes annotated directly (3):
- dna2 (DNA replication endonuclease-helicase Dna2): involved in, IMP PMID:22682245; IBA
- pfh1 (DNA repair and recombination protein): involved in, IBA
- rad8 (ATP-dependent chromatin remodeller/ubiquitin-protein ligase E3 Rad8): involved in, ISS
